C19orf55
Homo sapiens, miEAA, NPInter mature

microRNAs (49):
hsa-miR-361-3p, hsa-miR-377-3p, hsa-miR-373-3p, hsa-miR-28-3p, hsa-miR-1910-5p, hsa-miR-196b-3p, hsa-miR-325, hsa-miR-133b, hsa-miR-502-5p, hsa-miR-4295, hsa-miR-130a-3p, hsa-miR-30b-3p, hsa-miR-520e-3p, hsa-miR-130b-3p, hsa-miR-302b-3p, hsa-miR-516a-3p, hsa-miR-212-5p, hsa-miR-381-3p, hsa-miR-3666, hsa-miR-520b-3p, hsa-miR-3529-5p, hsa-miR-4500, hsa-miR-372-3p, hsa-miR-302e, hsa-miR-3139,
hsa-miR-299-3p, hsa-miR-4329, hsa-miR-454-3p, hsa-miR-133a-3p, hsa-miR-301a-3p, hsa-miR-488-3p, hsa-miR-30d-3p, hsa-miR-302a-3p, hsa-miR-520c-3p, hsa-miR-376c-3p, hsa-miR-30e-3p, hsa-miR-301b-3p, hsa-miR-4458, hsa-miR-302d-3p, hsa-miR-1224-3p, hsa-miR-516b-3p, hsa-miR-708-3p, hsa-miR-520f-3p, hsa-miR-331-3p, hsa-miR-520d-5p, hsa-miR-379-3p, hsa-miR-300, hsa-miR-520a-5p, hsa-miR-539-3p
